Organism: Homo sapiens
Source: Probes & Drugs

Targets (10):
- CASP3 (caspase 3): biochemical pActivity 4.54
- KMT2A (lysine methyltransferase 2A): biochemical pActivity 4.75
- LMNA (lamin A/C): biochemical pActivity 5.4
- MEN1 (menin 1): biochemical pActivity 4.75
- NPC1 (NPC intracellular cholesterol transporter 1): biochemical pActivity 5.25
- RORC (RAR related orphan receptor C): biochemical pActivity 4.9
- SENP6 (SUMO specific peptidase 6): biochemical pActivity 4.21
- SENP7 (SUMO specific peptidase 7): biochemical pActivity 5.46
- SENP8 (SUMO peptidase family member, NEDD8 specific): biochemical pActivity 4.37
- SMN1 (survival of motor neuron 1, telomeric): biochemical pActivity 4.5

Compound: ML235
